Organism: Homo sapiens
Source: Gene Ontology annotations
Aspect: molecular function
Evidence codes: EXP inferred from experiment; IBA biological aspect of ancestor; IDA direct assay; IEA electronic annotation; ISS sequence or structural similarity

Genes annotated directly (8):
- AIFM2 (AIF family member 2, ferroptosis suppressor): enables, IEA
- CBR1 (carbonyl reductase 1): enables, IEA
- CBR3 (carbonyl reductase 3): enables, EXP PMID:15537833; EXP PMID:18493841; IDA PMID:19841672; IEA
- CBR4 (carbonyl reductase 4): enables, IDA PMID:19000905; IEA
- NQO1: enables, EXP PMID:9271353; IEA
- RTN4IP1 (reticulon 4 interacting protein 1): enables, IDA (part of ubiquinone biosynthetic process; occurs in mitochondrial matrix) PMID:37884807; IBA
- VAT1 (vesicle amine transport 1): enables, IDA PMID:33483563
- VAT1L (vesicle amine transport 1 like): enables, ISS

GO term: NADPH dehydrogenase (quinone) activity
Catalysis of the reaction: NADPH + H+ + a quinone = NADP+ + a quinol.
Identifier: GO:0008753
Parent terms: is a NAD(P)H dehydrogenase (quinone) activity; is a NADPH dehydrogenase activity
